Disease: hereditary renal cell carcinoma
Species: Homo sapiens
Database: Rat Genome Database disease ontology annotations
Identifier: DOID:4455
Synonyms: familial renal carcinoma; familial renal cell carcinoma
Parent terms: is a renal cell carcinoma
Child terms with annotated genes: nonpapillary renal cell carcinoma (5130)
Further genes annotated only to more specific terms: 5129
Evidence codes: IAGP association of genotype and phenotype

Genes annotated directly (1):
- PARP1 (poly(ADP-ribose) polymerase 1): IAGP from ClinVar
